Organism: Saccharomyces cerevisiae S288C
Source: Gene Ontology annotations
Aspect: molecular function
Evidence codes: IBA biological aspect of ancestor; IDA direct assay; IEA electronic annotation; RCA reviewed computational analysis

Genes annotated directly (2):
- SPO14 (phospholipase D): enables, IDA PMID:11514437; IEA; IBA; RCA (part of phospholipid catabolic process; occurs in cytosol; has input water; has input phosphatidylcholine; has output choline)
- FMP30 (N-acetylphosphatidylethanolamine-hydrolyzing phospholipase D): enables, IDA (part of phosphatidylinositol catabolic process; part of negative regulation of ubiquinone biosynthetic process) PMID:42218121

Further genes annotated to more specific terms (1):
- YJL132W (uncharacterized protein)

GO term: D-type glycerophospholipase activity
A glycerophospholipase activity that cleaves the second phosphodiester bond between the phosphate and phospholipid, releasing a phosphatidic acid.
Identifier: GO:0004630
Synonyms: D-type phospholipase activity; phospholipase D activity
Parent terms: is a glycerophospholipase activity; is a phosphoric diester hydrolase activity
Child terms with annotated genes: GPI anchor phospholipase D activity (1); N-acylphosphatidylethanolamine-specific phospholipase D activity (1)
